Curated Gene Ontology annotations of one organism
Evidence codes: ISS sequence or structural similarity

absorption of visible light (biological process, GO:0016038)
- SWS2 (G-protein coupled receptors family 1 profile domain-containing protein): involved in, ISS
- SWS1 (G-protein coupled receptors family 1 profile domain-containing protein): involved in, ISS

Organism: Setophaga pensylvanica
